Organism: Danio rerio
Source: ZFIN single-gene phenotypes, by affected structure or process
Aspect: zebrafish anatomy

Genes whose perturbation gives this phenotype (1):
- scxa (scleraxis bHLH transcription factor a): (absent) scxa<kg170/kg170> (AB) ZDB-PUB-190518-9

Phenotype: rib of vertebra 6
Rib that articulates with the parapophysis of the sixth centrum.
Identifier: ZFA:0005543
Parent terms: is a rib
